# ZNF804B (zinc finger protein 804B)

Organism: Homo sapiens
Source: ChEA3 tissue library, all tissues
Content: genes co-expressed with the factor in samples of this tissue

Co-expressed genes (300):
DLX6, TCEAL7, RCAN2, FBXO11, FOSL1P1, RP1-128O3.5, SLC25A24, CEP57, CTD-2537I9.19, RP11-697E2.9, MRPS21P7, GSKIP, KIFAP3, RP11-488L18.6, PIGFP2, GUCA1B, ZNF569, RP11-116B19.2, YWHAZP7, RP11-585F1.6, ZNF682, RP11-111F5.2, RP11-1198D22.1, CEP135, RNF2,
EFCAB5, ASXL3, TMPRSS11GP, RP11-697E2.10, RP11-204M4.2, CCNJ, TAF5, SLC9A6, FANCB, JKAMP, ADAMTS7P3, LYRM1, HSDL1, ITFG1, HSFX2, RP11-187C18.3, BEND3P3, HYCC2, DSEL, C1QTNF12, HNRNPH1P3, SUB1P4, SEPTIN14P2, RP11-262H14.11, MRPS21P8,
AP1B1P1, RPL23AP84, CATSPERQ, ZNF491, FBXL2, PCDHA9, HNRNPH3, AC073476.1, RP11-539G18.1, NEMF, AC000041.8, MLLT11, AC090958.5, ZFAND5, DBR1, GOLGA6L9, RSRP1, UMAD1, ZNF765, MARCHF6, CTC-493P15.2, RP4-595K12.1, HSF2, LL0XNC01-240C2.1, ZNF214,
RP11-616L12.4, PPP1R9A, NUDT21, GHC-210E9.2, ZNF197, ZNF420, FAM76B, ARMC12, ZNF432, RP3-472M2.2, GABRR1, CSNK1G3, XRCC4, NREP, PCDHA2, ZNF484, RAB39B, FAN1, BX255923.2, USP14, PPM1A, RP11-15K19.2, AMIGO1, TUBB3P1, HNRNPK,
ZNF132, ZNF300, VASH2, SETBP1, DDX5, RP11-341N2.5, PCMT1, PXYLP1, WDR89, ANOS2P, BIVM-ERCC5, POM121L4P, SUPT7L, SMAP1, BEND3P1, ZNF559, YWHAQ, MOB3B, DNAJC9, RUNDC3B, YWHAEP5, UBQLN4P1, NMNAT3, NOXO1, UBTD2,
MMAA, LRRC40, RSL24D1, PSMC1P4, SNX13, RP11-23J9.7, TMEM67, ZNF610, GPALPP1, FCF1P2, RP11-561C5.4, SERINC1, TTC33, ISCA1P1, MTRF1L, ZNF285, METTL9, RP11-795F19.5, CYB5R4, RP11-316K19.3, EIF3LP1, ZNF706, RP11-17M15.2, RNF175, SNX4,
MTERF1, ELAC1, UBE2Q2P2, DOCK4, CDK7P1, EIF1B, TXLNG, IMPACT, ATP11C, SPATA31G1, RAB10, C1orf52, BRWD1, HNRNPDL, TIGD7, PTTG2, CCT6P2, DDHD2, RTN4IP1, MRPS31P4, RP11-112J1.3, RP11-310N16.1, MAP1B, CFL1P4, SOX11,
SCN3A, AQR, ALG6, ZNF33B, DENND5B, C4orf46, RADX, KRABD4, TBK1, NOL4, H2BW2, SLC9B2, ZNF253, TUBBP6, RP4-673D20.3, RP11-420K14.6, RP11-15B24.5, NCBP2, SLITRK1, CEP170, RP1-102G20.2, AMY2B, PPIL4, TERF1P5, R3HDML,
UBE2G1, USP38, YWHAZ, ZC3H11B, RC3H1, RP11-763B22.3, RP11-114G11.3, RP11-420K14.3, ATXN10, DCTN4, TYW5, SKP2, TLE1P1, PGPEP1L, FYRD1, VDAC1P4, N4BP2, MFSD1P1, TXNDC16, BIVM, ZCCHC18, CTD-2583A14.10, POLR3F, RP1-169K13.3, ZNF260,
C1QTNF9, ST13P6, KLHL25, TPTE2, RUFY3, PPFIA2, GFRA2, RP11-1277A3.2, TSNAXIP1, CCP110, CBX3P9, C2orf42, VAPA, MAP3K7, SUCLG2P4, GPM6A, RP11-193H5.2, KIF21A, PARP4P2, PTPN4, WDR86, GNPDA2, NDUFAF5, RP11-390P2.2, PRMT8,
AKIRIN1, ARL2BP, HNRNPKP2, HSCB, PGM2L1, RNF14, PKIB, RDH14, MORF4L1, TOX4, RP5-1028K7.3, BMS1P17, SLC1A1, SERTAD4BP, TARDBP, SSBP2, HNRNPKP3, DNAJA1, NAA16, RP11-368M16.3, LRRC49, RP11-64D22.1, RB1CC1, ZNF264, BP-21201H5.1,
ZNF713, DCLRE1B, PTCHD1, PARP1P1, PGBD1, LDAH, SH3GL1P1, MBLAC2, RP11-506B6.7, ABHD17B, ARFIP1, TRMT61B, TSC22D1, MPHOSPH9, PABPC1P3, RRM2B, FIGNL1, PTGES3L, ATP5F1AP10, SULT1C5P, HNRNPA1L2, ZNF33A, BTF3L4, CNDP1, EID1
